Uncharacterized-2 iModulon
Pseudomonas aeruginosa PAO1, iModulonDB, dataset precise364

Category: Uncharacterized
Method: independent component analysis of an RNA expression compendium
Expression variance explained: 1.49%

Member genes:
- betC (PA0031): choline sulfatase [Inorganic ion transport and metabolism]
- PA0033: hypothetical protein [Signal transduction mechanisms]
- PA0138: ABC transporter permease [Intracellular trafficking, secretion, and vesicular transport]
- PA0144: hypothetical protein [Nucleotide transport and metabolism]
- PA0202: amidase [Translation, ribosomal structure and biogenesis]
- mdcA (PA0208): malonate decarboxylase subunit alpha [Lipid transport and metabolism]
- PA0214: acyl transferase [Lipid transport and metabolism]
- PA0240: porin [Function unknown]
- PA0251: hypothetical protein [Function unknown]
- PA0324: ABC transporter permease [Amino acid transport and metabolism]
- PA0334: major facilitator superfamily transporter [Amino acid transport and metabolism]
- PA0434: hypothetical protein [Inorganic ion transport and metabolism]
- PA0439: dihydropyrimidine dehydrogenase [Energy production and conversion]
- PA0444: allantoate amidohydrolase [Amino acid transport and metabolism]
- fiuA (PA0470): ferrichrome receptor FiuA [Inorganic ion transport and metabolism]
- PA0483: acetyltransferase [Transcription]
- PA0498: hypothetical protein [Cell motility]
- PA0526: hypothetical protein
- PA0532: hypothetical protein
- PA0573: hypothetical protein [Replication, recombination and repair]
- PA0688: alkaline phosphatase L [Inorganic ion transport and metabolism]
- PA0702: hypothetical protein [Lipid transport and metabolism]
- PA0725: hypothetical protein [Function unknown]
- PA0790: hypothetical protein [Function unknown]
- PA0809: divalent metal cation transporter MntH [Inorganic ion transport and metabolism]
- PA0811: major facilitator superfamily transporter [Carbohydrate transport and metabolism]
- PA0812: hypothetical protein [Function unknown]
- PA0813: hypothetical protein [Amino acid transport and metabolism]
- PA0821: hypothetical protein [Function unknown]
- PA0823: hypothetical protein [Function unknown]
- PA0824: hypothetical protein [Function unknown]
- PA0842: glycosyl transferase family protein [Cell wall/membrane/envelope biogenesis]
- PA0875: hypothetical protein [Function unknown]
- PA0884: C4-dicarboxylate-binding protein [Carbohydrate transport and metabolism]
- PA0912: hypothetical protein
- PA0914: hypothetical protein
- pirA (PA0931): outer membrane receptor FepA [Inorganic ion transport and metabolism]
- PA0976: 7-cyano-7-deazaguanine synthase [Nucleotide transport and metabolism]
- PA0989: hypothetical protein
- cupC1 (PA0992): fimbrial subunit CupC1 [Cell motility]
- PA1037: hypothetical protein [Function unknown]
- PA1108: major facilitator superfamily transporter [Amino acid transport and metabolism]
- PA1112a: hypothetical protein [Function unknown]
- PA1154: hypothetical protein [Replication, recombination and repair]
- PA1233: hypothetical protein [Function unknown]
- PA1251: chemotaxis transducer [Cell motility]
- PA1261: transcriptional regulator [Transcription]
- PA1303: signal peptidase [Intracellular trafficking, secretion, and vesicular transport]
- PA1332: hypothetical protein
- PA1347: transcriptional regulator [Transcription]
- PA1399: transcriptional regulator [Transcription]
- PA1491: transporter [Amino acid transport and metabolism]
- PA1501: hypothetical protein [Carbohydrate transport and metabolism]
- PA1567: hypothetical protein [Amino acid transport and metabolism]
- PA1577: hypothetical protein [Function unknown]
- kdpA (PA1633): potassium-transporting ATPase subunit A [Inorganic ion transport and metabolism]
- PA1824: hypothetical protein [Function unknown]
- PA1825: hypothetical protein
- PA1833a: alpha/beta hydrolase [Function unknown]
- PA1837a: hypothetical protein [Function unknown]
- PA1854: hypothetical protein [Signal transduction mechanisms]
- PA1874: hypothetical protein [Cell wall/membrane/envelope biogenesis]
- PA1879: hypothetical protein [Transcription]
- PA1883: NADH-quinone oxidoreductase subunit A [Energy production and conversion]
- PA1914: hypothetical protein [Cell motility]
- PA1917: hypothetical protein [Function unknown]
- nrdG (PA1919): class III (anaerobic) ribonucleoside-triphosphate reductase activating protein NrdG [Post-translational modification, protein turnover,and chaperones]
- PA1932: hydroxylase molybdopterin-containing subunit [Energy production and conversion]
- PA1933: hydroxylase large subunit [Energy production and conversion]
- PA1938: hypothetical protein [Replication, recombination and repair]
- PA1951: hypothetical protein [Cell wall/membrane/envelope biogenesis]
- PA1952: hypothetical protein
- PA1953: hypothetical protein [Function unknown]
- PA1970: hypothetical protein
- braZ (PA1971): branched-chain amino acid transport system 3 carrier protein [Intracellular trafficking, secretion, and vesicular transport]
- PA2070: hypothetical protein [Inorganic ion transport and metabolism]
- glgP (PA2144): glycogen phosphorylase [Carbohydrate transport and metabolism]
- PA2157: hypothetical protein [Function unknown]
- PA2178: hypothetical protein [Function unknown]
- PA2187: hypothetical protein [Function unknown]
- PA2189: hypothetical protein [Post-translational modification, protein turnover,and chaperones]
- pslN (PA2244): hypothetical protein [Replication, recombination and repair]
- PA2266: cytochrome C [Energy production and conversion]
- PA2284: hypothetical protein
- PA2286: hypothetical protein [Post-translational modification, protein turnover,and chaperones]
- PA2287: hypothetical protein
- PA2292: hypothetical protein [Function unknown]
- PA2319: transposase [Replication, recombination and repair]
- PA2325: hypothetical protein [Lipid transport and metabolism]
- PA2347: hypothetical protein [Lipid transport and metabolism]
- PA2377: hypothetical protein [Inorganic ion transport and metabolism]
- pvdE (PA2397): pyoverdine biosynthesis protein PvdE [Inorganic ion transport and metabolism]
- PA2441: hypothetical protein
- PA2455: hypothetical protein [Function unknown]
- PA2458: hypothetical protein [Cell wall/membrane/envelope biogenesis]
- PA2500: major facilitator superfamily transporter [Inorganic ion transport and metabolism]
- PA2501: hypothetical protein
- antB (PA2513): anthranilate dioxygenase small subunit [Secondary metabolites biosynthesis, transport, and catabolism]
- PA2524: two-component sensor [Signal transduction mechanisms]
- PA2551: transcriptional regulator [Transcription]
- PA2563: sulfate transporter [Inorganic ion transport and metabolism]
- PA2635: hypothetical protein [Function unknown]
- PA2636: hypothetical protein [Secondary metabolites biosynthesis, transport, and catabolism]
- PA2678: ABC transporter permease [Carbohydrate transport and metabolism]
- pfeA (PA2688): ferric enterobactin receptor [Inorganic ion transport and metabolism]
- PA2689: hypothetical protein [Function unknown]
- PA2746a: hypothetical protein
- PA2761: hypothetical protein
- PA2763a: hypothetical protein
- PA2768: hypothetical protein
- PA2771: hypothetical protein [Signal transduction mechanisms]
- cpg2 (PA2787): glutamate carboxypeptidase [Amino acid transport and metabolism]
- PA2803: hypothetical protein [Function unknown]
- PA2804: hypothetical protein [Function unknown]
- PA2838: transcriptional regulator [Transcription]
- PA2878: hypothetical protein [Function unknown]
- PA2914: ABC transporter permease [Inorganic ion transport and metabolism]
- PA2919: hypothetical protein
- PA3016: hypothetical protein
- PA3051: hypothetical protein [Function unknown]
- PA3122: transcriptional regulator [Transcription]
- PA3137: major facilitator superfamily transporter [Amino acid transport and metabolism]
- PA3258: hypothetical protein [Signal transduction mechanisms]
- oprP (PA3279): phosphate-specific outer membrane porin OprP [Inorganic ion transport and metabolism]
- PA3325: hypothetical protein [Function unknown]
- PA3341: transcriptional regulator [Transcription]
- PA3390: hypothetical protein [Function unknown]
- PA3389: ring-cleaving dioxygenase [Amino acid transport and metabolism]
- hasAp (PA3407): heme acquisition protein HasA [Function unknown]
- PA3422: hypothetical protein [Cell wall/membrane/envelope biogenesis]
- PA3467: major facilitator superfamily transporter [Amino acid transport and metabolism]
- PA3497: hypothetical protein [Inorganic ion transport and metabolism]
- PA3532: hypothetical protein [Carbohydrate transport and metabolism]
- alg8 (PA3541): glycosyltransferase alg8 [Cell wall/membrane/envelope biogenesis]
- algK (PA3543): alginate biosynthesis protein AlgK [Function unknown]
- algG (PA3545): alginate-c5-mannuronan-epimerase AlgG [Inorganic ion transport and metabolism]
- potA (PA3607): polyamine transporter ATP-binding protein PotA [Amino acid transport and metabolism]
- potB (PA3608): polyamine ABC transporter permease PotB [Inorganic ion transport and metabolism]
- nalC (PA3721): transcriptional regulator [Transcription]
- PA3851: hypothetical protein [Function unknown]
- PA3865a: hypothetical protein
- fecA (PA3901): Fe(III) dicitrate transporter FecA [Inorganic ion transport and metabolism]
- PA3993: transposase [Replication, recombination and repair]
- PA4089: 3-ketoacyl-ACP reductase [Lipid transport and metabolism]
- hpaC (PA4092): 4-hydroxyphenylacetate 3-monooxygenase small subunit [Function unknown]
- PA4098: short-chain dehydrogenase [Lipid transport and metabolism]
- PA4100: dehydrogenase [Amino acid transport and metabolism]
- PA4104: hypothetical protein [Function unknown]
- hpcG (PA4127): 2-oxo-hepta-3-ene-1,7-dioic acid hydratase [Secondary metabolites biosynthesis, transport, and catabolism]
- PA4128: 2,4-dihydroxyhept-2-ene-1,7-dioic acid aldolase [Carbohydrate transport and metabolism]
- PA4149: hypothetical protein [Lipid transport and metabolism]
- fepG (PA4161): ferric enterobactin transporter FepG [Inorganic ion transport and metabolism]
- fpvB (PA4168): second ferric pyoverdine receptor FpvB [Inorganic ion transport and metabolism]
- PA4173: hypothetical protein [Translation, ribosomal structure and biogenesis]
- PA4179: porin [Function unknown]
- PA4186: hypothetical protein [Amino acid transport and metabolism]
- opmD (PA4208): hypothetical protein [Cell wall/membrane/envelope biogenesis]
- PA4218: transporter [Amino acid transport and metabolism]
- PA4313: hypothetical protein [Function unknown]
- PA4350: hypothetical protein [Function unknown]
- PA4351: acyltransferase [Lipid transport and metabolism]
- PA4382: hypothetical protein [Function unknown]
- PA4392: hypothetical protein [Replication, recombination and repair]
- fumC1 (PA4470): fumarate hydratase [Energy production and conversion]
- PA4586: hypothetical protein
- PA4634: hypothetical protein [Function unknown]
- PA4635: hypothetical protein [Function unknown]
- PA4636a: hypothetical protein [Function unknown]
- PA4637a: hypothetical protein
- PA4653: hypothetical protein [Function unknown]
- PA4821: transporter [Defense mechanisms]
- PA4873: heat-shock protein [Post-translational modification, protein turnover,and chaperones]
- PA4990: SMR multidrug efflux transporter [Intracellular trafficking, secretion, and vesicular transport]
- PA5185: hypothetical protein [Function unknown]
- PA5246: hypothetical protein [Secondary metabolites biosynthesis, transport, and catabolism]
- PA5396: hypothetical protein [Amino acid transport and metabolism]
- PA5405: hypothetical protein
- glyA1 (PA5415): serine hydroxymethyltransferase [Amino acid transport and metabolism]
- soxG (PA5419): sarcosine oxidase subunit gamma [Amino acid transport and metabolism]
- PA5468: citrate transporter [Energy production and conversion]
- PA5525: transcriptional regulator [Transcription]
- pyrQ (PA5541): dihydroorotase [Nucleotide transport and metabolism]
- PA5548: major facilitator superfamily transporter [Amino acid transport and metabolism]
- PA5566: hypothetical protein [Carbohydrate transport and metabolism]
